# mucus layer

Organism: Rattus norvegicus
Source: Gene Ontology annotations
Aspect: cellular component
Evidence codes: IDA direct assay; IEA electronic annotation; ISO sequence orthology

An extracellular region part that consists of a protective layer of mucus secreted by epithelial cells lining tubular organs of the body such as the colon or secreted into fluids such as saliva. Mucus is a viscous slimy secretion consisting of mucins (i.e. highly glycosylated mucin proteins) and various inorganic salts dissolved in water, with suspended epithelial cells and leukocytes.

Genes annotated directly (6):
- Fcgbp (Fc gamma binding protein): located in, IEA
- Fcgbpl1 (Fc fragment of IgG binding protein-like 1): located in, IEA
- Muc5ac (mucin 5AC, oligomeric mucus/gel-forming): located in, IEA; ISO
- Muc2 (mucin 2, oligomeric mucus/gel-forming): is active in, ISO | located in, IDA PMID:21629776; IEA
- Muc5b (mucin 5B, oligomeric mucus/gel-forming): located in, IEA
- Zg16 (zymogen granule protein 16): located in, IEA; ISO

Genes annotated directly: is active in, ISO (4):
Akr1b10, Akr1b15, Aldh1a1, Aldh3a1

Identifier: GO:0070701
Synonyms: mucous; mucous layer; mucus
Parent terms: is a cellular anatomical structure; part of extracellular region
Child terms with annotated genes: inner mucus layer (1); outer mucus layer (1)
